Organism: Homo sapiens
Source: Enrichr library BioPlex 2017
Set type: proteins that physically interact with the named protein or belong to its complex
Resource: http://bioplex.hms.harvard.edu/

Genes (18):
- ARK2N (arkadia (RNF111) N-terminal like PKA signaling regulator 2N)
- CENPF (centromere protein F)
- EEA1 (early endosome antigen 1)
- GOLGA3 (golgin A3)
- KLHL20 (kelch like family member 20)
- NHERF2 (NHERF family PDZ scaffold protein 2)
- PHF3 (PHD finger protein 3)
- PPID (peptidylprolyl isomerase D)
- PPIL4 (peptidylprolyl isomerase like 4)
- PRRC2A (proline rich coiled-coil 2A)
- PYGB (glycogen phosphorylase B)
- RABL6 (RAB, member RAS oncogene family like 6)
- RBM12 (RNA binding motif protein 12)
- SEC24D (SEC24 homolog D, COPII component)
- SUPT4H1 (SPT4 homolog, DSIF elongation factor subunit)
- SUPT6H (SPT6 homolog, histone chaperone and transcription elongation factor)
- TNPO1 (transportin 1)
- TNPO2 (transportin 2)

Gene set: C4orf43
